optic cup formation involved in camera-type eye development
Gallus gallus, Gene Ontology annotations

The developmental process pertaining to the initial formation of the optic cup, a two-walled vesicle formed from the optic vesicle.

Identifier: GO:0003408
Parent terms: is a anatomical structure formation involved in morphogenesis; part of optic cup morphogenesis involved in camera-type eye development
Aspect: biological process
Evidence codes: IMP mutant phenotype

Genes annotated directly (1):
- SHH (sonic hedgehog): involved in, IMP PMID:11336495
